Organism: Rattus norvegicus
Source: Gene Ontology annotations
Aspect: biological process
Evidence codes: IBA biological aspect of ancestor; IEA electronic annotation; ISO sequence orthology; ISS sequence or structural similarity

Genes annotated directly (10):
- Acod1 (aconitate decarboxylase 1): involved in, IBA; ISO
- Grn (granulin precursor): involved in, ISS; ISO
- Nlrc3 (NLR family, CARD domain containing 3): involved in, IBA; ISO
- Nlrx1 (NLR family member X1): acts upstream of or within, ISO
- Nmi (N-myc (and STAT) interactor): acts upstream of or within, ISO | involved in, ISO
- Parp1 (poly (ADP-ribose) polymerase 1): involved in, ISS; IEA; ISO
- Pim1 (Pim-1 proto-oncogene, serine/threonine kinase): involved in, ISS; IEA; ISO
- Trafd1 (TRAF type zinc finger domain containing 1): involved in, ISS; IBA; ISO
- Tyro3 (TYRO3 protein tyrosine kinase): involved in, ISS; ISO
- Zdhhc18 (zDHHC palmitoyltransferase 18): involved in, ISS; ISO

Genes annotated directly: involved in, ISO (13):
Nlrp4 Lyar Cep63 Havcr2 Dtx4 Ptpn6 Atg12 Mir21 Mir181b1 Mir181b2 Sfn Ddx39a Ywhaz

Genes annotated directly: involved in, IEA; ISO (11):
Atg5 Banf1 Ccr1 Dhx58 Drd2 Irak3 Mul1 Tnfaip3 Trex1 Trim21 Usp38

Further genes annotated to more specific terms (67):
- Tap1 (transporter 1, ATP binding cassette subfamily B member)
- Stat2 (signal transducer and activator of transcription 2)
- Cd96 (CD96 molecule)
- RT1-A2 (RT1 class Ia, locus A2)
- Slamf8 (SLAM family member 8)
- Nectin4 (nectin cell adhesion molecule 4)
- Pvr (PVR cell adhesion molecule)
- Sh2d1b2 (SH2 domain containing 1B2)
- Mmp12 (matrix metallopeptidase 12)
- Klre1 (killer cell lectin like receptor E1)
- Susd4 (sushi domain containing 4)
- Klrd1 (killer cell lectin like receptor D1)
- Nectin2 (nectin cell adhesion molecule 2)
- A2m (alpha-2-macroglobulin)
- Serpinb3a (serpin family B member 3A)
- Dnaja3 (DnaJ heat shock protein family (Hsp40) member A3)
- Adar (adenosine deaminase, RNA-specific)
- Ttll12 (tubulin tyrosine ligase like 12)
- Mettl3 (methyltransferase 3, N6-adenosine-methyltransferase complex catalytic subunit)
- Nlrc5 (NLR family, CARD domain containing 5)
- Gfer (growth factor, augmenter of liver regeneration)
- Pparg (peroxisome proliferator-activated receptor gamma)
- Usp15 (ubiquitin specific peptidase 15)
- Cd46 (CD46 molecule)
- Oas1a (2'-5' oligoadenylate synthetase 1A)
- Ptpn2 (protein tyrosine phosphatase, non-receptor type 2)
- Vsig4 (V-set and immunoglobulin domain containing 4)
- Fam3a (FAM3 metabolism regulating signaling molecule A)
- RT1-CE5 (RT1 class I, locus CE5)
- Lgals5 (galectin 5)
- Cnot7 (CCR4-NOT transcription complex, subunit 7)
- Grb2 (growth factor receptor bound protein 2)
- Mill1 (MHC I like leukocyte 1)
- Cactin (cactin, spliceosome C complex subunit)
- Dusp10 (dual specificity phosphatase 10)
- Igf2 (insulin-like growth factor 2)
- Clec2d (C-type lectin domain family 2, member D)
- Samhd1 (SAM and HD domain containing deoxynucleoside triphosphate triphosphohydrolase 1)
- RT1-CE16 (RT1 class I, locus CE16)
- Oas3 (2'-5'-oligoadenylate synthetase 3)
- Arg1 (arginase 1)
- RT1-M3-1 (RT1 class Ib, locus M3, gene 1)
- RT1-A1 (RT1 class Ia, locus A1)
- Inpp5d (inositol polyphosphate-5-phosphatase D)
- Eif4e2 (eukaryotic translation initiation factor 4E family member 2)
- Ythdf3 (YTH N6-methyladenosine RNA binding protein F3)
- Rps19 (ribosomal protein S19)
- Arrb2 (arrestin, beta 2)
- Ythdf2 (YTH N6-methyladenosine RNA binding protein F2)
- Smim30 (small integral membrane protein 30)
- Gigyf2 (GRB10 interacting GYF protein 2)
- Usp18 (ubiquitin specific peptidase 18)
- Serping1 (serpin family G member 1)
- Serpinb9 (serpin family B member 9)
- Klrc1 (killer cell lectin like receptor C1)
- Tigit (T cell immunoreceptor with Ig and ITIM domains)
- Otop1 (otopetrin 1)
- Tap2 (transporter 2, ATP binding cassette subfamily B member)
- Dcst1 (DC-STAMP domain containing 1)
- Isg15 (ISG15 ubiquitin-like modifier)
- Parp14 (poly (ADP-ribose) polymerase family, member 14)
- Tgfb1 (transforming growth factor, beta 1)
- Clec12b (C-type lectin domain family 12, member B)
- Crk (CRK proto-oncogene, adaptor protein)
- Klrb1b (killer cell lectin-like receptor subfamily B member 1B)
- Ceacam1 (CEA cell adhesion molecule 1)
- Ins2 (insulin 2)

GO term: negative regulation of innate immune response
Any process that stops, prevents, or reduces the frequency, rate or extent of the innate immune response.
Identifier: GO:0045824
Synonyms: down regulation of innate immune response; down-regulation of innate immune response; downregulation of innate immune response
Parent terms: is a negative regulation of response to biotic stimulus; is a negative regulation of defense response; is a negative regulation of response to external stimulus; is a regulation of innate immune response; is a negative regulation of immune response
Regulates: negatively regulates innate immune response
Child terms with annotated genes: negative regulation of complement activation, lectin pathway (2); negative regulation of natural killer cell mediated immunity (32); negative regulation of complement activation, alternative pathway (3); negative regulation of respiratory burst involved in inflammatory response (5); negative regulation of response to type II interferon (6); negative regulation of type I interferon-mediated signaling pathway (23); negative regulation of antifungal innate immune response (2)
